nucleotide transport
Bos taurus, Gene Ontology annotations

The directed movement of a nucleotide, any compound consisting of a nucleoside that is esterified with (ortho)phosphate, into, out of or within a cell.

Identifier: GO:0006862
Parent terms: is a organophosphate ester transport; is a nucleobase-containing compound transport
Child terms with annotated genes: pyrimidine nucleotide transport (2); purine nucleotide transport (34); FAD transport (1); cyclic nucleotide transport (8); nucleotide transmembrane transport (20)
Aspect: biological process
Evidence codes: IEA electronic annotation

Genes annotated directly: involved in, IEA (4):
EPG5 SLC25A32 SLC25A33 SLC25A36

Further genes annotated to more specific terms (35):
- SLC35B3 (solute carrier family 35 member B3)
- LOC615258 (solute carrier family 25 (mitochondrial carrier; phosphate carrier), member 24-like)
- SLC46A2 (solute carrier family 46 member 2)
- SLC17A9 (solute carrier family 17 member 9)
- CALHM1 (calcium homeostasis modulator 1)
- SLC25A24 (solute carrier family 25 member 24)
- LRRC8B (leucine rich repeat containing 8 VRAC subunit B)
- SLC25A31 (solute carrier family 25 member 31)
- LOC530689 (solute carrier family 25 (mitochondrial carrier; phosphate carrier), member 24-like)
- LRRC8C (leucine rich repeat containing 8 VRAC subunit C)
- SLC25A6 (solute carrier family 25 member 6)
- P2RX7 (purinergic receptor P2X 7)
- ABCC1 (ATP binding cassette subfamily C member 1)
- SLC25A42 (solute carrier family 25 member 42)
- SLC25A53 (solute carrier family 25 member 53)
- LRRC8E (leucine rich repeat containing 8 VRAC subunit E)
- A0A3Q1ME66
- GJA1 (gap junction protein alpha 1)
- SLC25A4 (solute carrier family 25 member 4)
- SLC25A25 (solute carrier family 25 member 25)
- GJB1 (gap junction protein beta 1)
- SLC25A23 (solute carrier family 25 member 23)
- SHOC2 (SHOC2 leucine rich repeat scaffold protein)
- CALHM4 (calcium homeostasis modulator family member 4)
- CALHM5 (calcium homeostasis modulator family member 5)
- CALHM2 (calcium homeostasis modulator family member 2)
- ABCC11 (ATP binding cassette subfamily C member 11)
- ABCC6 (ATP binding cassette subfamily C member 6)
- SLC25A5 (solute carrier family 25 member 5)
- SLC25A41 (solute carrier family 25 member 41)
- CALHM6 (calcium homeostasis modulator family member 6)
- ANKH (ANKH inorganic pyrophosphate transport regulator)
- SLC19A1 (solute carrier family 19 member 1)
- CALHM3 (calcium homeostasis modulator 3)
- ABCC5 (ATP binding cassette subfamily C member 5)
